Organism: Danio rerio
Source: FishEnrichr library GO Biological Process GeneRIF Predicted zscore
Set type: genes predicted for the term from their co-expression with genes already linked to it

Genes (86):
apoba, adgra2, cyp3a65, flt1, flt4, slc16a7, ephb4b, pllp, ihha, ar, cat, vclb, tp53bp2a, gpx4a, igf1, igf2b, erbb3b, lrp5, ehd1b, pgrmc1, esr2b, tm4sf4, apoa4b.1, notch1b, osbpl2b,
gas6, kdr, plxnb2a.1, sox18, eng, dio1, hamp, angptl3, creb3l2, aqp8a.1, pmelb, cd2ap, fgf19, rbp4, sdc2, myo1cb, met, cldn15lb, aldh1l1, ajuba, igfbp1a, furina, slc26a2, myo1b, myo5b,
kdrl, cdo1, inppl1a, cdh5, mthfd1b, rock2a, slco1d1, bmp2a, hsd17b4, eepd1, fermt2, dio2, stra6, rhoua, shbg, igfbp2a, spns2, trpv4, tm4sf5, yap1, elovl2, tfr2, foxa2, leg1.2, aldh1a2,
abcc4, gamt, cxadr, dlc, cav1, agt, tfa, f10, heg1, cemip2, fn1b

Gene set: exocrine pancreas development (GO:0031017)
